# ONCO-DG-1

Organism: Homo sapiens
Source: Enrichr library DepMap CRISPR GeneDependency CellLines 2023
Set type: genes whose CRISPR knockout reduces the fitness of a cancer cell line
Resource: https://depmap.org/

Genes (478):
AARS2, AASDHPPT, ABHD15, ACP7, ADAT2, ADAT3, ADNP, AK2, AKT2, ALX3, AMY2A, ANAPC13, ANKRD49, AP1B1, APC, APLP1, ARF6, ARHGAP29, ARID1A, ARID2, ARMC6, ASB3, ASH2L, ASPM, ATP23,
ATP5ME, ATP5MG, ATP5PF, ATP5PO, ATXN10, BAP1, BARD1, BCS1L, BET1, BLTP2, BOLA3, BRCA1, BRD2, BRD7, BRMS1, BRPF1, C19orf25, C1QBP, C1QTNF4, C9orf78, CACYBP, CASC3, CCDC12, CCDC144A, CCDC51,
CCNE1, CDC42EP5, CDK13, CDK5RAP3, CEP350, CEP43, CEP55, CFDP1, CHCHD5, CHD8, CHTF18, CHTF8, CIT, CITED4, CKAP2L, CLPX, CNIH4, CNOT9, COA3, COA7, COG2, COG4, COIL, COQ2, COQ5,
COX10, COX11, COX18, COX4I1, COX5B, COX6B1, COXFA4, CS, CSH2, CSK, CTDNEP1, CTNNA1, CWC25, CXCL2, DCTN1, DDX1, DDX19A, DDX28, DHX30, DICER1, DIP2B, DLL3, DNAJA1, DNAJB6, DNAJC19,
DNLZ, DPH1, DPM3, DPRX, DPY30, DROSHA, DSCC1, DYRK1B, E2F3, EAF1, EARS2, ECSIT, EED, EHMT2, EID2, EID2B, EIF5AL1, EIF5B, ELOF1, EMC1, EP300, EPOP, ERAL1, ESCO2, EXOC2,
EXOC4, EXOC8, F3, FAM229A, FAM50A, FARS2, FASTKD5, FBLIM1, FBXO7, FERMT2, FLII, FOSL2, FOXO3, FZR1, GADD45GIP1, GGN, GIGYF2, GJA3, GLMN, GLRX5, GMFG, GMNN, GOLGA8N, GON4L, GPATCH1,
GPI, GRSF1, GTF3C6, H3-3B, HAPLN2, HARS2, HJV, HK2, HNRNPA1, HOXC10, HSD17B10, HTT, HUS1, IBA57, IER3IP1, IFNL3, IGFBP6, INPP5K, ISCA1, KAT2A, KAT6B, KATNB1, KCNJ9, KDM5A, KDM8,
KIF22, KLF5, KMT2B, KMT2D, KRT33A, KRTAP5-3, LAIR1, LAMTOR4, LARS2, LCMT1, LCN15, LDB1, LENG1, LENG8, LENG9, LGALS14, LGALS7B, LGALS9, LGALS9B, LILRB2, LIN54, LLPH, LMNA, LRFN1, LRRC37A3,
LRRC37B, LSM12, LST1, MAEA, MALL, MANF, MAPKAP1, MBTD1, MCMBP, MEAF6, MED10, MED15, MED19, MED24, MED7, MEN1, METTL1, METTL17, MIB1, MIOS, MIPEP, MIX23, MPHOSPH6, MRM2, MRPL11,
MRPL12, MRPL13, MRPL14, MRPL15, MRPL17, MRPL18, MRPL19, MRPL2, MRPL23, MRPL24, MRPL28, MRPL46, MRPL47, MRPL48, MRPL50, MRPL54, MRPL58, MRPL9, MRPS15, MRPS17, MRPS18B, MRPS18C, MRPS2, MRPS25, MRPS26,
MRPS27, MRPS28, MRPS31, MRPS35, MRPS6, MRPS7, MRPS9, MSL1, MTERF3, MTIF2, MTRF1L, MYBL2, MYO15A, NAA30, NACA2, NAF1, NARS2, NCKAP1, NDE1, NDUFA1, NDUFA13, NDUFA2, NDUFA3, NDUFA6, NDUFA8,
NDUFAF3, NDUFAF4, NDUFAF6, NDUFB11, NDUFB4, NDUFB6, NDUFB8, NDUFS1, NDUFS2, NDUFV1, NFE2L3, NFIB, NFRKB, NFU1, NGRN, NIPBL, NKAPD1, NOA1, NOSIP, NOTCH2, NR2C2AP, NSMCE1, NSMCE2, NSUN4, NUBPL,
NUP188, NUP35, NUP58, OGA, OR4K1, OR4N2, OR7G2, PARD3, PARD6B, PARL, PARS2, PAX8, PBRM1, PC, PCM1, PCNX3, PDCL, PDE12, PHF12, PHIP, PIGH, PIK3CD, PIK3R1, PITRM1, PKN2,
PLEKHF1, PLEKHG2, PLEKHM1, PNISR, PNKP, POLG, POLR1G, POLR3D, POM121, PPA2, PPME1, PPP6C, PPP6R3, PQBP1, PRCC, PRDM10, PRORP, PRPF39, PRUNE1, PSENEN, PSMD10, PSMG1, PTCD1, QRSL1, RAB18,
RAB1A, RAB35, RABL2A, RBM10, RBM33, RBSN, RCC1L, RCOR2, RELA, REXO2, RHOA, RICTOR, RIF1, RMI2, RMND1, RNF40, RPP25L, RPUSD4, RRAGA, RRAGC, RTRAF, RTTN, SAMD4B, SCAF4, SCG5,
SEPTIN2, SETD2, SIRT2, SLC25A26, SLC25A28, SLC30A9, SLC35A1, SLC39A10, SLC44A3, SLIRP, SMARCA4, SMCHD1, SMIM3, SNRNP48, SNRPA, SOCS3, SPAG5, SQLE, SRRM2, SSBP1, STAG2, STRIP1, STX4, STXBP3, SUFU,
SUZ12, TADA2A, TADA3, TAF13, TAF1D, TAF4, TAFAZZIN, TBC1D20, TBC1D28, TBL1XR1, TEFM, TFB1M, TFPT, THOC6, TIMM17A, TIPRL, TJP1, TMEM11, TMEM167A, TMEM242, TNPO1, TOR2A, TPRKB, TRAPPC13, TRAPPC2L,
TRMT10C, TRMT6, TRNAU1AP, TRUB2, TSFM, TSLIG3B, TSLIG3C, TSSK3, TTYH1, TUBB4B, TUBD1, TUFM, TWF1, TXNRD1, UBAP2L, UBB, UBE2H, UBE2S, UBP1, UCHL5, UNC45A, UNC50, UQCC3, UQCR11, UQCRB,
UQCRQ, USE1, USF2, VPS4B, VPS52, VPS54, WAPL, WDR26, WDR59, WDR88, WT1, WWTR1, XPR1, YEATS2, YIPF3, YPEL1, ZC3H13, ZFAT, ZFC3H1, ZNF143, ZNF317, ZNF687, ZNF780B, ZNF793, ZNG1A,
ZNHIT1, ZW10, ZZZ3
